# hsa-miR-6847-5p

Organism: Homo sapiens
Source: DIANA-TarBase v9

Targets supported by HITS-CLIP (9):
- ARF3 (ARF GTPase 3)
- BRD10 (bromodomain containing 10)
- FBXO8 (F-box protein 8)
- FYN (FYN proto-oncogene, Src family tyrosine kinase)
- LTA4H (leukotriene A4 hydrolase)
- NCOA3 (nuclear receptor coactivator 3)
- PNISR (PNN interacting serine and arginine rich protein)
- VEZF1 (vascular endothelial zinc finger 1)
- YME1L1 (YME1 like 1 ATPase)
